CFAP210 (Homo sapiens): relations recorded in curated interaction databases

CFAP210 interacts with DSG4 (IntAct/BioGRID) [PMID 28514442, 33961781]; DUSP14 (IntAct/BioGRID) [PMID 28514442, 33961781]; KIF20A (BioGRID) [PMID 31586073]; LRRC15 (IntAct/BioGRID) [PMID 28514442, 33961781]; PKP3 (IntAct/BioGRID) [PMID 28514442].